Organism: Homo sapiens
Source: miEAA, GO Annotations indirect mature

microRNAs (57):
- hsa-miR-375-3p
- hsa-miR-6849-3p
- hsa-miR-6512-3p
- hsa-miR-4768-3p
- hsa-miR-196b-5p
- hsa-miR-196a-3p
- hsa-miR-127-5p
- hsa-miR-612
- hsa-let-7e-5p
- hsa-miR-4458
- hsa-miR-122-5p
- hsa-miR-6086
- hsa-miR-4537
- hsa-miR-4680-5p
- hsa-miR-4500
- hsa-miR-3927-3p
- hsa-miR-7158-3p
- hsa-miR-6860
- hsa-miR-661
- hsa-let-7c-5p
- hsa-miR-4433a-3p
- hsa-miR-373-3p
- hsa-miR-510-5p
- hsa-miR-214-3p
- hsa-miR-6516-5p
- hsa-let-7f-5p
- hsa-miR-759
- hsa-miR-377-5p
- hsa-miR-3187-5p
- hsa-miR-508-5p
- hsa-miR-3664-3p
- hsa-miR-203b-3p
- hsa-miR-6720-5p
- hsa-let-7i-5p
- hsa-let-7b-5p
- hsa-miR-939-3p
- hsa-miR-5189-5p
- hsa-miR-6499-3p
- hsa-miR-6831-5p
- hsa-miR-1283
- hsa-miR-342-3p
- hsa-miR-335-5p
- hsa-miR-26b-5p
- hsa-miR-877-5p
- hsa-miR-5586-3p
- hsa-miR-4797-5p
- hsa-miR-1292-3p
- hsa-let-7d-5p
- hsa-let-7a-5p
- hsa-miR-4451
- hsa-miR-1285-3p
- hsa-miR-93-5p
- hsa-miR-455-3p
- hsa-miR-98-5p
- hsa-miR-615-3p
- hsa-miR-766-3p
- hsa-let-7g-5p

microRNA set: Lewy body core (GO:1990037)
